PMC6859500-mmc5.xlsx-Common Up TAS T TAS-144 Common Up-Regulated Elements In TAS And TGF-b TAS
Homo sapiens, Enrichr library Rummagene signatures

Study: PMC6859500
Set type: gene sets mined from supplementary tables of open-access papers
Resource: https://rummagene.com/

Labelled up (142):
TFPI2, ZFHX4, TRIM36, MX1, HSH2D, CCL2, CAPN6, HBE1, FST, THEMIS2, MCTP1, TLR6, KCNJ2, CAMK4, FGF5, KCNJ15, SCN9A, SAA1, EDNRA, HS6ST2, ADAM28, PSD3, LCE1E, IFI27L1, ENPP5,
OSBPL6, DMD, CFI, RTL8C, ITPR1, BNIP3, HLTF, ZNF880, PRDM8, FAR2, IFI27, SATB2, SAA2, RTL8B, PWWP3B, DSCAM, CPED1, LOX, RTL8A, RIMS2, NUDT10, RORB, NUDT11, BAAT, IL7,
BMERB1, VGLL2, NMUR2, CALB2, PCLO, INHBA, SH3KBP1, ITM2A, SIMC1, MME, MSRB3, LCE1B, SLC39A8, BCORL1, RADX, CFH, SYT1, FBXO25, BASP1, TMEM170B, GNG11, DOCK11, ARHGAP24, KLHL4, LCP1,
LCE1C, ARHGEF9, CRACD, TENM4, CALCRL, BRSK1, SPARC, MX2, ROBO1, TC2N, CYP39A1, ARMCX3, POPDC3, MLLT3, NNMT, NCKAP5, TRIB2, SRPX, COL9A2, CNNM1, SLC35F3, TBX18, DAB2, PRICKLE2, SMCO4,
S100A9, GRK3, TLR4, IL12RB2, LRP4, FRAS1, DOCK4, IL1A, MAMLD1, TRPS1, LRRC34, SLCO2A1, IFI27L2, PCDH11X, RHOBTB1, TSPAN7, FIBIN, OXCT1, SLC6A15, ENPP4, AREG, BICC1, SEMA3E, NEGR1, NETO2,
CPNE8, DNAJB5, CHRM3, PCDH11Y, TTLL7, FOXP2, RIMS1, TMEM52B, PLSCR4, ACSS3, ELOVL4, ITGA1, HECTD2, BBOX1, TENM1, CDK14, SLC9A9
